Organism: Rattus norvegicus
Source: Rat Genome Database disease ontology annotations
Evidence codes: ISO sequence orthology; ISS sequence or structural similarity

Genes annotated directly (1):
- Arhgef9 (Cdc42 guanine nucleotide exchange factor 9): ISO from CTD; ISO from OMIM; ISO from ClinVar PMID:16199547; 1 more

Disease: developmental and epileptic encephalopathy 8
A developmental and epileptic encephalopathy characterized by seizures with onset before 2 years of age, severe developmental delay, and in some patients hyperekplexia that has material basis in X-linked recessive inheritance of a mutation in the ARHGEF9 gene on chromosome Xq22.1.
Identifier: DOID:0080215
Synonyms: ARHGEF9-RELATED CONDITION; DEE8; early infantile epileptic encephalopathy 8; EIEE8; hyperekplexia and epilepsy
Parent terms: is a early infantile epileptic encephalopathy; is a hyperekplexia; is a X-linked recessive disease; is a developmental and epileptic encephalopathy
